GO term: protein heterodimerization activity
Species: Sus scrofa
Database: Gene Ontology annotations
Description: Binding to a nonidentical protein to form a heterodimer.
Identifier: GO:0046982
Parent terms: is a protein dimerization activity
Aspect: molecular function
Evidence codes: IDA direct assay; IEA electronic annotation; IPI physical interaction; ISS sequence or structural similarity

Genes annotated directly (3):
- ADRA2A (adrenoceptor alpha 2A): enables, IPI with UniProtKB:P08588 PMID:12529373
- PPP2CA (protein phosphatase 2 catalytic subunit alpha): enables, ISS; IEA
- SSTR2 (somatostatin receptor 2): enables, IDA PMID:24368669

Genes annotated directly: enables, IEA (210):
A0A287A1S9, A0A287B5T7, A0A287BKF7, A0A4X1U928, A0A5G2R2P2, A0A5G2RG11, A0A8W4F948, A0A8W4FA63, A0A8W4FA99, A0A8W4FCQ5, A0A8W4FFW1, A0A8W4FKF4, A0A8W4FLZ6, A0A8W4FM65, A0A8W4FQI9, ABCG1, ABCG4, ABCG5, ABTB2, ABTB3, ADD2, ADRA1A, ADRA1B, ADRA2C, ADRB1,
AGTR1, AHR, ARNT, ATF2, ATF3, ATF4, ATF6, BARD1, BAX, BDKRB2, BHLHA9, BHLHE40, BHLHE41, BMP6, BUD23, CAV2, CD247, CENPA, CENPS, CENPT, CENPW, CHRAC1, CHUK, CYBA, CYBB,
DBP, DGKD, DR1, DRAP1, EPAS1, ERBB2, ERBB3, EXT1, F2Z581, F2Z5K9, FMR1, FXR1, FXR2, FZD9, GABBR2, GADD45A, GCA, GPHA2, GPHB5, GTF2A1, H1-3, H2AB2, H2AC1, H2AC12, H2AC14,
H2AC18, H2AC20, H2AC21, H2AC25, H2AC4, H2AC6, H2AC7, H2AJ, H2AL1Q, H2AX, H2AZ1, H2AZ2, H2BC1, H2BC11, H2BC18, H2BC2, H2BC21, H2BC26, H2BC5, H2BC8, H2BK1, H2BL1, H3-3A, H3C14, H3C4,
HEXA, HIF1A, HIP1, HIP1R, HLF, HSF1, IKZF3, IL12A, IL12B, IL17F, IRAK1, IRAK2, ITGA3, JAM3, JDP2, KATNA1, KCNK1, KCNK12, KCNK13, KCNK16, KCNK17, KCNK3, KCNK5, KCNK9, KDSR,
KRT1, KRT10, KRT25, LOC100155267, LOC100624295, LSM5, MACROH2A1, MACROH2A2, MAPK6, ME3, METTL3, MICU1, MICU2, MICU3, MIGA2, MLXIPL, NAE1, NEUROD1, NEUROD2, NFYB, NFYC, NOLC1, NPAS1, NPAS4, NR4A2,
P4HB, P62802, PAFAH1B3, PDGFB, PHB1, PIK3R1, PIK3R2, POLE3, POLE4, PPP2R1A, PSMF1, RAN, RCC1, RRAGA, RRAGC, RRAGD, SDCBP2, SIM2, SLC3A1, SLC51A, SLC51B, SLC7A8, SMC1A, SMC3, SNX1,
SOS1, SOS2, SRI, SUPT3H, SUPT4H1, SUPT5H, SUPT7L, SYT5, TAF11, TAF12, TAF13, TAF3, TAF4, TAF4B, TAF6, TAF6L, TAF7, TAF8, TAF9, TAF9B, TCF3, TCOF1, TFAP2B, TFEB, TLR4,
TLR6, TOP2A, TRMT112, USF2, XBP1, YWHAH, ZBTB1, ZHX1, ZHX2, ZHX3

Genes annotated directly: enables, IEA; ISS (4):
DUOX1, ITGB1, MTTP, VAPB

Genes annotated directly: enables, ISS (4):
KCNB1, PAFAH1B1, TPM1, TPM4
